Organism: Caenorhabditis elegans
Source: WormEnrichr library Coexpression Predicted GO Cellular Component 2018
Set type: genes predicted for the term from their co-expression with genes already linked to it

Genes (130):
- afd-1 (Afadin;FHA domain-containing protein;PDZ domain-containing protein)
- alr-1 (Homeobox ARX homolog alr-1)
- amt-3 (Putative ammonium transporter 3)
- avr-14 (Ig-like domain-containing protein;Neurotransmitter-gated ion-channel ligand-binding domain-containing protein)
- ben-1 (Tubulin beta chain)
- best-19 (Bestrophin homolog)
- bet-1 (Bromodomain-containing protein bet-1)
- cam-1 (Tyrosine-protein kinase receptor cam-1)
- cbp-1 (Protein cbp-1)
- cdc-14 (Tyrosine-protein phosphatase cdc-14)
- ceh-16 (Homeobox protein engrailed-like ceh-16)
- ceh-17 (Homeobox protein ceh-17)
- ceh-20 (Homeobox protein ceh-20)
- ceh-24 (Homeobox protein ceh-24)
- ceh-27 (Homeobox domain-containing protein)
- ceh-32 (Homeobox protein ceh-32)
- ceh-44 (Homeobox protein cut-like ceh-44)
- ceh-6 (Homeobox protein ceh-6)
- cfi-1 (AT-rich interactive domain-containing protein cfi-1)
- cha-1 (Choline O-acetyltransferase)
- cho-1 (High-affinity choline transporter 1)
- cki-1 (Cyclin-dependent kinase inhibitor 1)
- cmk-1 (Calcium/calmodulin-dependent protein kinase type 1)
- cnt-2 (Arf-GAP with ANK repeat and PH domain-containing protein cnt-2)
- ctbp-1 (C-terminal-binding protein 1)
- cyd-1 (G1/S-specific cyclin-D)
- daf-1 (Cell surface receptor daf-1)
- dct-1 (NIP3 homolog)
- dgk-1 (Diacylglycerol kinase)
- dhcr-7 (7-dehydrocholesterol reductase)
- din-1 (Daf-12-interacting protein 1)
- dpy-21 (Lysine-specific demethylase 9)
- dpy-27 (Chromosome condensation protein dpy-27)
- dsh-1 (DiSHevelled related)
- dyn-1 (Dynamin)
- efn-4 (Ephrin-4)
- egl-2 (Potassium voltage-gated channel protein eag)
- egl-27 (Egg-laying defective protein 27;GATA-type domain-containing protein)
- egl-3 (Neuroendocrine convertase 2)
- egl-9 (Hypoxia-inducible factor prolyl hydroxylase)
- ehs-1 (Eps15 (endocytosis protein) Homologous Sequence)
- exc-4 (Chloride intracellular channel exc-4)
- eya-1 (Protein phosphatase eya-1)
- flh-2 (FLYWCH transcription factor 2)
- gar-2 (G-protein coupled receptors family 1 profile domain-containing protein;Muscarinic acetylcholine receptor gar-2)
- glc-3 (Ig-like domain-containing protein)
- gpa-7 (Guanine nucleotide-binding protein alpha-7 subunit)
- grdn-1 (Girdin homolog)
- hmg-1.1 (HMG box domain-containing protein)
- hmp-1 (Alpha-catenin-like protein hmp-1;Vinculin)
- hmp-2 (Armadillo/beta-catenin-like repeat protein;Beta-catenin-like protein hmp-2)
- hmr-1 (Cadherin-related hmr-1)
- irx-1 (Putative iroquois-class homeodomain protein irx-1)
- jac-1 (Fibronectin type-III domain-containing protein;Juxtamembrane domain-associated catenin)
- jnk-1 (Stress-activated protein kinase jnk-1)
- klp-11 (Kinesin-like protein)
- klp-20 (Kinesin-like protein klp-20)
- lat-1 (Latrophilin-like protein 1)
- ldb-1 (LIM domain-binding protein 1;LIM interaction domain-containing protein)
- let-418 (Protein let-418)
- let-526 (ARID domain-containing protein)
- let-711 (CCR4-NOT transcription complex subunit let-711)
- lgc-30 (Neurotransmitter-gated ion-channel ligand-binding domain-containing protein)
- lgc-46 (putative ligand-gated ion channel 46)
- lgl-1 (Lethal giant larvae homologue 2 domain-containing protein)
- lin-10 (Protein lin-10)
- lin-23 (F-box domain-containing protein;F-box/WD repeat-containing protein lin-23)
- lron-14 (eLRR (extracellular Leucine-Rich Repeat) ONly)
- madf-2 (MADF domain-containing protein)
- magi-1 (Guanylate kinase;Membrane-associated guanylate kinase, WW and PDZ domain-containing protein 2;PDZ domain-containing protein)
- mapk-15 (Mitogen-activated protein kinase 15)
- mbk-2 (Dual specificity tyrosine-phosphorylation-regulated kinase mbk-2)
- mgl-3 (G-protein coupled receptors family 3 profile domain-containing protein)
- mls-2 (Homeobox protein mls-2)
- ncx-4 (Sodium/calcium exchanger membrane region domain-containing protein)
- nhl-2 (B box-type domain-containing protein)
- nhr-25 (Nuclear hormone receptor family member nhr-25)
- nsf-1 (Vesicle-fusing ATPase)
- pag-3 (Zinc finger protein GFI1 homolog pag-3)
- pha-4 (Defective pharyngeal development protein 4)
- pis-1 (PAX-interacting protein 1)
- plx-1 (Sema domain-containing protein)
- plx-2 (Plexin-2)
- pop-1 (Protein pop-1)
- pptr-1 (Serine/threonine-protein phosphatase 2A regulatory subunit pptr-1)
- pros-1 (Homeobox protein prospero homolog 1)
- qui-1 (Protein qui-1)
- rab-3 (Ras-related protein Rab-3)
- rhgf-2 (DH domain-containing protein)
- sad-1 (Serine/threonine kinase SAD-1)
- sam-10 (Single-stranded DNA-binding protein homolog sam-10)
- sax-3 (Protein sax-3)
- sax-7 (Fibronectin type-III domain-containing protein;Neuroglian)
- scc-3 (Cohesin subunit scc-3)
- sel-8 (Protein lag-3)
- set-16 (PHD-type domain-containing protein)
- smp-1 (Sema domain-containing protein;Semaphorin-1A)
- sng-1 (Synaptogyrin homolog 1)
- snrp-200 (U5 small nuclear ribonucleoprotein 200 kDa helicase)
- sol-1 (Suppressor of lurcher protein 1)
- sox-2 (HMG box domain-containing protein;Transcription factor sox-2)
- src-1 (Tyrosine protein-kinase src-1)
- ssl-1 (Helicase ssl-1)
- syd-2 (Liprin-alpha)
- tba-5 (Tubulin alpha chain)
- tbc-8 (Rab GTPase-activating protein tbc-8)
- tcl-2 (T-cell defective protein 2)
- ten-1 (EGF-like domain-containing protein;Teneurin-1;Tox-GHH domain-containing protein)
- trp-2 (Transient receptor ion channel domain-containing protein)
- trr-1 (Transcription-associated protein 1)
- twk-30 (Fibronectin type-III domain-containing protein)
- tyra-3 (G-protein coupled receptors family 1 profile domain-containing protein)
- ubc-17 (putative ubiquitin-conjugating enzyme protein 17)
- ubc-21 (Ubiquitin-conjugating enzyme E2 21)
- unc-1 (Band 7 domain-containing protein;Protein unc-1)
- unc-119 (Protein unc-119)
- unc-16 (JNK-interacting protein)
- unc-26 (Synaptojanin)
- unc-40 (Netrin receptor unc-40)
- unc-6 (Netrin unc-6)
- unc-63 (Acetylcholine receptor subunit alpha-type unc-63)
- unc-73 (CRAL-TRIO domain-containing protein;DH domain-containing protein;Rho guanine nucleotide exchange factor 26;Triple functional domain protein)
- vab-1 (Ephrin receptor 1)
- vab-15 (Homeobox protein vab-15)
- vab-23 (C4H2-type domain-containing protein)
- wnk-1 (Serine/threonine-protein kinase WNK)
- wrk-1 (Ig-like domain-containing protein)
- wrm-1 (Armadillo repeat-containing protein wrm-1)
- zag-1 (Zinc finger E-box-binding homeobox protein zag-1)
- zfp-1 (Zinc finger protein zfp-1)

Gene list: AP-1 adaptor complex (GO:0030121)
